Organism: Homo sapiens
Source: Harmonizome dataset CCLE Cell Line Gene Mutation Profiles
Set type: cell line
Association: gene-cell line associations by mutation of gene in cell line
Measurement: gene mutation by hybrid capture sequencing

Genes (70):
- AAK1 (AP2 associated kinase 1)
- ADAM17 (ADAM metallopeptidase domain 17)
- ADAM28 (ADAM metallopeptidase domain 28)
- AFDN (afadin, adherens junction formation factor)
- AKAP12 (A-kinase anchoring protein 12)
- AKAP6 (A-kinase anchoring protein 6)
- AKAP9 (A-kinase anchoring protein 9)
- ALPK2 (alpha kinase 2)
- BCR (BCR activator of RhoGEF and GTPase)
- CEP43 (centrosomal protein 43)
- CLTCL1 (clathrin heavy chain like 1)
- CNTN6 (contactin 6)
- COQ8A (coenzyme Q8A)
- CTNNA2 (catenin alpha 2)
- CXCR4 (C-X-C motif chemokine receptor 4)
- EGFR (epidermal growth factor receptor)
- EPHA5 (EPH receptor A5)
- EPHA6 (EPH receptor A6)
- EPHB6 (EPH receptor B6)
- ESR2 (estrogen receptor 2)
- FGFR3 (fibroblast growth factor receptor 3)
- FLI1 (Fli-1 proto-oncogene, ETS transcription factor)
- FN1 (fibronectin 1)
- FOXO4 (forkhead box O4)
- GPHN (gephyrin)
- GRIA3 (glutamate ionotropic receptor AMPA type subunit 3)
- GRK4 (G protein-coupled receptor kinase 4)
- GUCY2C (guanylate cyclase 2C)
- HNF1A (HNF1 homeobox A)
- HNRNPH1 (heterogeneous nuclear ribonucleoprotein H1)
- ILK (integrin linked kinase)
- KLK7 (kallikrein related peptidase 7)
- LRP1B (LDL receptor related protein 1B)
- MAML3 (mastermind like transcriptional coactivator 3)
- MAP2K1 (mitogen-activated protein kinase kinase 1)
- MAP3K1 (mitogen-activated protein kinase kinase kinase 1)
- MAP3K14 (mitogen-activated protein kinase kinase kinase 14)
- MAPKAPK3 (MAPK activated protein kinase 3)
- MLLT6 (MLLT6, PHD finger containing)
- MTMR11 (myotubularin related protein 11)
- MYCN (MYCN proto-oncogene, bHLH transcription factor)
- NCAM1 (neural cell adhesion molecule 1)
- NEK3 (NIMA related kinase 3)
- NEXMIF (neurite extension and migration factor)
- NPM1 (nucleophosmin 1)
- NPR1 (natriuretic peptide receptor 1)
- NR1H2 (nuclear receptor subfamily 1 group H member 2)
- NUMA1 (nuclear mitotic apparatus protein 1)
- NYNRIN (NYN domain and retroviral integrase containing)
- PAX3 (paired box 3)
- PDK1 (pyruvate dehydrogenase kinase 1)
- PER1 (period circadian regulator 1)
- PKN2 (protein kinase N2)
- PML (PML nuclear body scaffold)
- PMS1 (PMS1 homolog 1, mismatch repair system component)
- PRKDC (protein kinase, DNA-activated, catalytic subunit)
- RASGRF1 (Ras protein specific guanine nucleotide releasing factor 1)
- RECQL4 (RecQ like helicase 4)
- SLC22A15 (solute carrier family 22 member 15)
- SMURF1 (SMAD specific E3 ubiquitin protein ligase 1)
- STAT1 (signal transducer and activator of transcription 1)
- STAT5A (signal transducer and activator of transcription 5A)
- STK25 (serine/threonine kinase 25)
- TCF21 (transcription factor 21)
- TLE1 (TLE family member 1, transcriptional corepressor)
- TLK1 (tousled like kinase 1)
- TNRC6B (trinucleotide repeat containing adaptor 6B)
- TP53 (tumor protein p53)
- TRPS1 (transcriptional repressor GATA binding 1)
- VEGFC (vascular endothelial growth factor C)

Gene set: CAOV3
